# Mismatch repair

Organism: Drosophila melanogaster
Source: FlyEnrichr library KEGG 2019
Set type: genes taking part in a curated pathway

Genes (20):
- tos (tosca)
- RPA1 (Replication protein A1)
- Pms2 (Pms2)
- PolD2 (DNA polymerase delta subunit 2)
- RfC4 (Replication factor C subunit 4)
- RfC38 (Replication factor C 38kD subunit)
- spel1 (spellchecker1)
- Msh6 (Msh6)
- PCNA (Proliferating cell nuclear antigen)
- CG8142 (uncharacterized protein)
- RfC3 (Replication factor C subunit 3)
- PolD3 (DNA polymerase delta subunit 3)
- DNAlig1 (DNA ligase 1)
- RPA2 (Replication protein A2)
- mtSSB (mitochondrial single stranded DNA-binding protein)
- PolD1 (DNA polymerase delta subunit 1)
- RPA3 (Replication protein A3)
- PCNA2 (Proliferating cell nuclear antigen 2)
- Mlh1 (Mlh1)
- Gnf1 (Germ line transcription factor 1)
